# SMG7-AS1

Organism: Homo sapiens
Source: Enrichr library lncHUB lncRNA Co-Expression
Set type: genes whose expression correlates most with the named gene across public RNA-seq samples
Resource: https://amp.pharm.mssm.edu/lnchub/

Genes (100):
RBM14, MED12, SLC35E2A, KLHL11, WT1, RPRD2, SPEN, CABIN1, DCP1A, HCFC1, SYNGAP1, UBAP2L, ASXL2, FBRSL1, TEX22, ZMYM3, ANAPC1, DARS2, PRDM10, NCR3LG1, ZNF687, QRICH1, SETD1A, SMARCC2, ZNF142,
PATL1, USP42, SP2, PROSER3, SRRM2, CSNK2A3, KDM1B, FBXL14, EP400, GATAD2B, PRRC2A, MAVS, CNOT4, CIC, UTP25, ZFP91-CNTF, NCOA6, FBXL18, KMT2D, TAF4, CYB5R5, ZNF592, NCOR2, ZNF169, EP300,
IPO9, GPATCH8, PHACTR4, DIDO1, NEK4, ATXN2L, DCAF1, CREBBP, TBC1D5, PTPN23, NOL4L, CMTM1, DAG1, ZXDC, DDX46, BRD4, POMK, SPRTN, PRR12, POM121C, RFX1, PRPF8, PUM1, PCNX3, POU2F1,
LARP1, SRCAP, MAP3K21, TMPPE, GNL3L, ANKRD11, SETD1B, DUSP18, ZNF619, ZC3HAV1L, RAVER1, ANKRD52, TNRC18, DHX9, ARID1A, POM121, ZC3H4, C11orf42, ZKSCAN8, SMG7, CASTOR2, FBXW8, INPPL1, ZNF620, SNRNP200
